ROTTLERIN
Homo sapiens, DGIdb

Targets (12):
- ALDH1A1 (aldehyde dehydrogenase 1 family member A1): DTC
- CBX1 (chromobox 1): DTC
- EHMT2 (euchromatic histone lysine methyltransferase 2): DTC
- KAT2A (lysine acetyltransferase 2A): DTC
- KCNH2 (potassium voltage-gated channel subfamily H member 2): activator; GuideToPharmacology
- MAPT (microtubule associated protein tau): DTC
- POLI (DNA polymerase iota): DTC
- PRKCD (protein kinase C delta): inhibitor; DTC, GuideToPharmacology
- RGS4 (regulator of G protein signaling 4): DTC
- RHOA (ras homolog family member A): DTC
- USP1 (ubiquitin specific peptidase 1): DTC
- VDR (vitamin D receptor): DTC
